# abnormal response to mitotic cell cycle spindle assembly checkpoint signaling

Organism: Schizosaccharomyces pombe
Source: PomBase single-locus phenotype annotations

A cellular process phenotype in which a mitotic cell cycle arrest that normally occurs in response to mitotic cell cycle spindle assembly checkpoint signaling is abnormal (does not occur, or occurs abnormally). Abnormal arrest may result from a problem with detection of conditions that normally trigger a checkpoint, transduction of the checkpoint signal, or the response to the checkpoint signal.

Genes whose perturbation gives this phenotype (1):
- alp7 (kinetochore-associated protein Alp7): alp7+ (wild_type, Overexpression, cell growth assay) PMID:17579515

Further genes annotated to more specific terms (4):
alp4 alp6 dma1 sid4

Identifier: FYPO:0004536
Synonyms: abnormal response to mitotic spindle assembly checkpoint signaling
Parent terms: is a abnormal response to mitotic cell cycle checkpoint signaling
Child terms with annotated genes: mitotic spindle assembly checkpoint override (4)
